Cell type: Monocytes, Multiple tissues
Species: Homo sapiens
Database: singleCellBase
Subtypes: CD14+ Monocytes; CD16+ Monocytes
Papers: Landscape and Dynamics of Single Immune Cells in Hepatocellular Carcinoma | Single-cell RNA sequencing reveals the heterogeneity of liver-resident immune cells in Human | Localization of Cell Receptor-Related Genes of SARS-CoV-2 in the Kidney through Single-Cell Transcriptome Analysis
Tissue: Multiple tissues

Markers, PMID 31675496 (2):
- CD14 (CD14 molecule)
- FCGR3A (Fc gamma receptor IIIa)

Markers, PMID 32351704 (14):
- MNDA (myeloid cell nuclear differentiation antigen)
- PLBD1 (phospholipase B domain containing 1)
- CRIP1 (cysteine rich protein 1)
- CLEC4E (C-type lectin domain family 4 member E)
- LGALS2 (galectin 2)
- LYZ (lysozyme)
- VCAN (versican)
- RSE2
- CLU (clusterin)
- S100A8 (S100 calcium binding protein A8)
- VIM (vimentin)
- RETN (resistin)
- S100A9 (S100 calcium binding protein A9)
- S100A12 (S100 calcium binding protein A12)

Markers, PMID 32351704 (12):
- C1QA (complement C1q A chain)
- C1QB (complement C1q B chain)
- C1QC (complement C1q C chain)
- CD74 (CD74 molecule)
- CSF1R (colony stimulating factor 1 receptor)
- FCGR3A (Fc gamma receptor IIIa)
- HLA-DPA1 (major histocompatibility complex, class II, DP alpha 1)
- HLA-DPB1 (major histocompatibility complex, class II, DP beta 1)
- HLA-DRB1 (major histocompatibility complex, class II, DR beta 1)
- MS4A7 (membrane spanning 4-domains A7)
- PELATON (plaque enriched lncRNA in atherosclerotic and inflammatory bowel macrophage regulation)
- RHOC (ras homolog family member C)

Markers, PMID 32903321 (1):
- LYZ (lysozyme)
